Organism: Homo sapiens
Source: miEAA, miRWalk GO mature

microRNAs (54):
hsa-let-7a-5p hsa-let-7b-5p hsa-miR-1-3p hsa-miR-101-3p hsa-miR-106b-3p hsa-miR-10b-5p hsa-miR-124-3p hsa-miR-130b-3p hsa-miR-148a-3p hsa-miR-155-5p hsa-miR-16-5p hsa-miR-17-5p hsa-miR-181b-5p hsa-miR-18a-3p hsa-miR-192-5p hsa-miR-193b-3p hsa-miR-19b-3p hsa-miR-210-3p hsa-miR-215-5p hsa-miR-221-3p hsa-miR-222-3p hsa-miR-24-3p hsa-miR-25-3p hsa-miR-26b-5p hsa-miR-296-3p
hsa-miR-29a-3p hsa-miR-301a-3p hsa-miR-30a-5p hsa-miR-30b-5p hsa-miR-32-5p hsa-miR-320a-3p hsa-miR-324-3p hsa-miR-330-3p hsa-miR-331-3p hsa-miR-335-5p hsa-miR-346 hsa-miR-34a-5p hsa-miR-375-3p hsa-miR-451a hsa-miR-484 hsa-miR-486-5p hsa-miR-490-3p hsa-miR-615-3p hsa-miR-652-3p hsa-miR-671-3p hsa-miR-7-5p hsa-miR-744-5p hsa-miR-877-5p hsa-miR-92a-3p hsa-miR-93-3p
hsa-miR-93-5p hsa-miR-940 hsa-miR-98-5p hsa-miR-99a-5p

microRNA set: GO0033116 endoplasmic reticulum golgi intermediate compartment membrane
